Set: Tylosis
Species: Homo sapiens
Database: Enrichr library Rare Diseases GeneRIF Gene Lists
Set type: genes associated with a disease
Resource: https://www.ncbi.nlm.nih.gov/gene/about-generif

Genes (23):
TRPV3, GJB6, DSG1, ADAM17, EVPL, KRT1, SLURP1, KRT6A, RHBDF1, SERPINB7, STAT3, JUP, DSP, NIPAL4, HELZ, CYGB, LORICRIN, KRT9, AQP5, KRT16, RHBDF2, ST6GALNAC1, KRT24
